Organism: Homo sapiens
Source: Enrichr library COVID-19 Related Gene Sets 2021
Set type: gene sets from coronavirus studies: infection signatures, host interactors and screen hits
Resource: https://maayanlab.cloud/covid19/

Genes (367):
TNXB XKR9 ANTXR1 KANSL1 TCF7 SNX8 NBEA UNKL PEAK1 TGFBR3 ENPEP ARHGAP17 CPNE7 DNM1 ACVR2B FOXP2 MAPT PPP1R14A HELB NRP1 CPEB3 RASEF RIC1 IGF1R HAL
SUPT20H GPD1 C1QTNF7 SOS1 NAV2 DAAM1 SLIT3 LAYN KDM6A CSNK1G1 XPNPEP2 ANGPTL4 HOXA3 PRELP CHL1 WIF1 C7 TEX29 NR1D1 BOC SYNJ1 TEX14 PLOD2 ELK1 DUSP22
FBXL20 NFIB LPP CELF2 TMCC3 SLCO1C1 SVEP1 VWF KLF11 FIP1L1 TNFRSF19 C1QTNF1 BPTF FGF1 EZH2 RAD51B TAB3 MAP2 XRCC3 EPG5 FN1 LATS2 DNAH8 UTRN PDE10A
ITGA11 EPS15 ARHGEF9 TET2 FNBP4 BACH2 ZCCHC2 ANGPTL2 CCND2 PDZD2 NID1 EML5 MED14 MN1 ASAP2 MBD5 PHF8 LEF1 ISYNA1 ZCCHC14 ATF7IP COBLL1 ERP27 SNED1 ZFC3H1
HMCN1 GEMIN8 BICC1 FGD6 LRRC37A ANKRD17 UBE2H RFX3 GLG1 LNPEP PCSK6 STARD9 MMP2 CCKBR NEDD4 TNRC6A RFFL MTSS1 THBS3 ATXN7 SRGAP1 MAMSTR BCL2L11 WASL FBXO32
PDE4D MNT ASPA USP3 RXFP1 REL NDNF CD34 MUSTN1 RERE UBN2 ZFPM2 GRIA4 NFIA GRIA3 SETD2 COL5A1 ABI3BP SCAF4 CIMIP2A GATA6 GPR146 PPM1E SCFD2 BNC2
ERMARD MSH4 C1QTNF3 TIAL1 KCNMA1 TTC28 TIMP3 FGD4 SFXN4 INO80D TMEM176B LRIG2 SRRM1 SPECC1L CBLB ITGB3BP EPHA3 SPTBN4 HUNK KCNAB3 ZNF800 AMT ARID5B TSPAN11 CAMK2A
PHEX NCOA2 CUBN GSK3B SPRED2 ASXL2 ITIH5 ROBO2 CPT1A NATD1 GIT2 SCNN1D BGN GPC4 PDGFRB ACACB HELZ KLF12 USP9X CDK14 TSPAN18 HMCN2 ADAMTS7 PKD2L1 APLNR
KDM5C FAM193B TNKS SESTD1 DDR2 KAT6B FSTL1 CBFA2T3 MFAP4 EPM2AIP1 FBN1 ADCY9 STXBP4 INO80 RAPH1 FREM1 KIAA0319 KMT2E GPATCH8 GSN TMEM131 MEF2D MMP19 CSMD2 EGFLAM
PMEPA1 NF1 PLSCR4 OLFML2A HMBOX1 UBQLN2 PER2 NOTCH3 ELMO1 CPEB4 COL6A5 CATSPER2 RAMP3 TIMP2 DENND2A COL1A2 KLF7 PRKCA PTCH1 ANKRD24 MAST4 CSTF3 PDGFRA PLTP BCAS3
DGKG RPRD2 TSHZ1 MAML2 RNF38 ADAM19 BLID FLNC REC8 ITIH4 ZC3H11A NR3C2 B4GALT6 PHF21A FLT4 PNN GABRA2 CREB5 COL3A1 COL15A1 KMT2C DZIP3 TRAK1 HIVEP1 GLI1
SFMBT2 BTRC TCF7L2 NOVA1 SETD7 CXCL12 MSS51 GLI3 BMF SP1 CATSPERB FAM120C GPHN HIVEP2 FAM222B RNF133 RUNX1T1 RIN2 CDON ZFP36L1 TNC ETV1 ZC2HC1A ZNF326 IRS1
RPA4 ASB11 KMT2A MAU2 RALGAPA2 VGLL4 JMY RNASE13 ATXN2 OBSL1 ZBED5 GAB1 TMEM176A KDM5B MYRFL ZBTB20 TUBGCP5 FOXJ3 SH3D19 PLEKHM3 SATB1 GPR21 VAV3 CNOT4 MYO19
BACE1 GPR52 FMOD NEMP1 RRH SLIT2 MICAL3 ATXN7L1 ADAMTS2 PCOLCE TSHZ3 SEMA6A PLXDC2 BAZ2B ETV6 ADAMTS17 SORBS2 PIAS2 USP6NL NIPBL FOXJ2 NTN1 POU5F2 RNF148 ATP6V0A1
NPAT FNDC1 AMHR2 ROR2 ZSCAN9 NAV1 RPS6KA6 PAQR8 LAMC1 SETD5 EP300 SGCD SPATA6 PROSER1 PDPR PRTG FITM1

Set: Top 500 down genes for SARS-CoV-2 infection Day 21 in ferret right cranial lung from GSE160824
Study: GSE160824
